Sealing Of Nuclear Envelope (NE) By ESCRT-III R-HSA-9668328
Homo sapiens, Enrichr library Reactome 2022

Set type: genes taking part in a curated pathway
Resource: https://reactome.org/download-data

Genes (31):
SPAST, TUBB4A, TUBA3C, LEMD2, TUBA8, CHMP4B, TUBA1B, CC2D1B, TUBA1A, TUBB2B, CHMP4C, TUBB6, TUBA4A, TUBB4B, VPS4A, TUBA3D, TUBB2A, IST1, RNF103-CHMP3, TUBA1C, TUBB8B, TUBAL3, CHMP7, CHMP2A, CHMP2B,
TUBB, CHMP6, TUBA4B, TUBA3E, TUBB8, TUBB3
